GO Biological Process Annotations 2015
Organism: Homo sapiens
Source: Harmonizome

## pentitol metabolic process
The chemical reactions and pathways involving pentitols, any alditol with a chain of five carbon atoms in the molecule. (Gene Ontology, GO_0019519)
Genes: SORD

## limbic system development
The progression of the limbic system over time from its initial formation until its mature state. The limbic system is a collection of structures in the brain involved in emotion, motivation and emotional aspects of memory. (Gene Ontology, GO_0021761)
Genes: CNTNAP2, TBX3

## metanephric glomerular mesangial cell development
The process whose specific outcome is the progression of a glomerular mesangial cell in the metanephros over time, from its formation to the mature structure. (Gene Ontology, GO_0072255)
Genes: PDGFB

## respiratory chain complex ii assembly
The aggregation, arrangement and bonding together of a set of components to form respiratory chain complex II. (Gene Ontology, GO_0034552)
Genes: SDHAF1

## renal outer medulla development
The process whose specific outcome is the progression of the renal outer medulla over time, from its formation to the mature structure. The renal outer medulla is the region of the kidney that lies between the renal cortex and the renal inner medulla. (Gene Ontology, GO_0072054)
Genes: CTNNB1, WNT7B

## rna repair
Any process that results in the repair of damaged RNA. (Gene Ontology, GO_0042245)
Genes: ALKBH1, FTO

## xanthine metabolic process
The chemical reactions and pathways involving xanthine, 2,6-dihydroxypurine, a purine formed in the metabolic breakdown of guanine but not present in nucleic acids. (Gene Ontology, GO_0046110)
Genes: ADA, XDH

## facial nucleus development
The process whose specific outcome is the progression of the facial nucleus over time, from its formation to the mature structure. (Gene Ontology, GO_0021754)
Genes: HOXA1, HOXB1

## primary lung bud formation
The morphogenetic process in which the foregut region specified to become the lung forms the initial left and right buds. (Gene Ontology, GO_0060431)
Genes: HHEX, RDH10

## activation of janus kinase activity
The process of introducing a phosphate group to a tyrosine residue of a JAK (Janus Activated Kinase) protein, thereby activating it. (Gene Ontology, GO_0042976)
Genes: GHR, JAK2, PRLR, PTK2B

## enucleate erythrocyte development
The process aimed at the progression of an enucleate erythrocyte over time, from initial commitment of the cell to a specific fate, to the fully functional differentiated cell. (Gene Ontology, GO_0048822)
Genes: MAEA, MED1

## nail development
The process whose specific outcome is the progression of a nail over time, from its formation to the mature structure. A nail is a horn-like envelope covering the outer end of a finger or toe, and consists of the nail plate, the nail matrix and the nail bed below it, and the grooves surrounding it. (Gene Ontology, GO_0035878)
Genes: FOXN1, HOXC13, ITGA6, ITGB4, KRT84

## protein repair
The process of restoring a protein to its original state after damage by such things as oxidation or spontaneous decomposition of residues. (Gene Ontology, GO_0030091)
Genes: MSRA, MSRB1, MSRB2, MSRB3, PCMT1

## deoxycytidine metabolic process
The chemical reactions and pathways involving deoxycytidine, 2-deoxyribosylcytosine, one of the four major nucleosides of DNA. (Gene Ontology, GO_0046092)
Genes: TK2

## pyrimidine ribonucleotide catabolic process
The chemical reactions and pathways resulting in the breakdown of a pyrimidine ribonucleotide, a compound consisting of nucleoside (a pyrimidine base linked to a ribose sugar) esterified with a phosphate group at either the 3' or 5'-hydroxyl group of the sugar. (Gene Ontology, GO_0009222)
Genes: ENTPD4

## mitotic spindle elongation
The cell cycle process in which the distance is lengthened between poles of the spindle. Spindle elongation begins during prophase and ends during anaphase B. (Gene Ontology, GO_0000022)
Genes: KIF23, PRC1

## negative regulation of fibroblast migration
Any process that decreases the rate, frequency or extent of fibroblast cell migration. Fibroblast cell migration is accomplished by extension and retraction of a pseudopodium. (Gene Ontology, GO_0010764)
Genes: ARHGAP4, BRAF, FGF2, HAS1, HYAL2, ITGB1BP1

## visceral muscle development
The process whose specific outcome is the progression of the visceral muscle over time, from its formation to the mature structure. (Gene Ontology, GO_0007522)
Genes: MYH6

## rhombomere 3 development
The process whose specific outcome is the progression of rhombomere 3 over time, from its formation to the mature structure. Rhombomeres are transverse segments of the developing rhombencephalon. Rhombomeres are lineage restricted, express different genes from one another, and adopt different developmental fates. Rhombomeres are numbered in anterior to posterior order. (Gene Ontology, GO_0021569)
Genes: HOXA1, HOXB2

## nephric duct development
The process whose specific outcome is the progression of a nephric duct over time, from its initial formation to a mature structure. A nephric duct is a tube that drains a primitive kidney. (Gene Ontology, GO_0072176)
Genes: LHX1, PAX2, PKD1, PKD2, WNT11

## metanephric macula densa development
The process whose specific outcome is the progression of the metanephric macula densa over time, from its formation to the mature structure. The metanephric macula densa is an area of specialized cells in the distal tubule of the metanephros that makes contact with the vascular pole of the glomerulus. (Gene Ontology, GO_0072227)
Genes: POU3F3

## vitamin d catabolic process
The chemical reactions and pathways resulting in the breakdown of vitamin D, any of a group of related, fat-soluble compounds that are derived from delta-5,7 steroids and play a central role in calcium metabolism. Specific forms of vitamin D include calciferol (ergocalciferol; vitamin D2) and cholecalciferol (calciol; vitamin D3). (Gene Ontology, GO_0042369)
Genes: CYP24A1, CYP27B1, FGF23

## fatty acid omega-oxidation
A fatty acid oxidation process in which the methyl group at the end of the fatty acid molecule (the omega carbon) is first oxidized to a hydroxyl group, then to an oxo group, and finally to a carboxyl group. The long chain dicarboxylates derived from omega-oxidation then enter the beta-oxidation pathway for further degradation. (Gene Ontology, GO_0010430)
Genes: ADH7, CYP4V2

## septum secundum development
The progression of the septum secundum over time, from its initial formation to the mature structure. (Gene Ontology, GO_0003285)
Genes: NKX2-5

## actin polymerization-dependent cell motility
A process involved in the controlled movement of a bacterial cell powered by the continuous polymerization of actin at one pole of the cell. (Gene Ontology, GO_0070358)
Genes: EPS8, JMY, NCKAP1L

## dgtp metabolic process
The chemical reactions and pathways involving dGTP, guanosine triphosphate. (Gene Ontology, GO_0046070)
Genes: DGUOK, NUDT1, NUDT15, SAMHD1

## cardiac chamber development
The progression of a cardiac chamber over time, from its formation to the mature structure. A cardiac chamber is an enclosed cavity within the heart. (Gene Ontology, GO_0003205)
Genes: ARID1A, MYOCD, SCN5A

## noradrenergic neuron development
The process whose specific outcome is the progression of a noradrenergic neuron over time, from initial commitment of the cell to a specific fate, to the fully functional differentiated cell. (Gene Ontology, GO_0003358)
Genes: ASCL1, INSM1, PHOX2B

## purkinje myocyte development
The process whose specific outcome is the progression of a Purkinje myocyte over time, from its formation to the mature structure. The Purkinje myocyte (also known as cardiac Purkinje fiber) is part of the cardiac conduction system that receives signals from the bundle of His and innervates the ventricular cardiac muscle. (Gene Ontology, GO_0003165)
Genes: DSG2

## induction of negative chemotaxis
Any process that initiates the directed movement of a motile cell or organism towards a lower concentration in a concentration gradient of a specific chemical. (Gene Ontology, GO_0050929)
Genes: SLIT2

